Set: yoshida sarcoma cell
Species: Homo sapiens
Database: Harmonizome dataset TISSUES Text-mining Tissue Protein Expression Evidence Scores
Set type: tissue
Association: protein-tissue associations from automated text-mining of biomedical literature
Measurement: association by text-mining

Genes (25):
PRPS1, PRPS1L1, PRPS2, DNASE2, SNHG12, RHAG, HLA-DMA, ARSH, ASRGL1, TYMS, ACP3, DNAH8, CTSB, ODC1, APP, RNASEH2A, MB, ACTB, GUSB, ACTG1, PLA2G1B, AFP, LYZ, MGAM, F2
